Organism: Mus musculus
Source: Enrichr library MGI Mammalian Phenotype 2017
Set type: genes associated with a phenotype

Genes (17):
- Lmo2 (LIM domain only 2)
- Ift57 (intraflagellar transport 57)
- Rev3l (REV3 like, DNA directed polymerase zeta catalytic subunit)
- Wdr35 (WD repeat domain 35)
- Tcof1 (treacle ribosome biogenesis factor 1)
- Chd7 (chromodomain helicase DNA binding protein 7)
- Scrib (scribbled planar cell polarity)
- Mpi (mannose phosphate isomerase)
- Bmp8b (bone morphogenetic protein 8b)
- Ift38 (intraflagellar transport 38)
- Ift122 (intraflagellar transport 122)
- Mbd4 (methyl-CpG binding domain protein 4)
- Ilk (integrin linked kinase)
- Numb (NUMB endocytic adaptor protein)
- Mesp1 (mesoderm posterior 1)
- Rapgef2 (Rap guanine nucleotide exchange factor (GEF) 2)
- Wasl (WASP like actin nucleation promoting factor)

Gene set: MP:0004188 delayed embryo turning
